Kinase: PRKG1 (protein kinase cGMP-dependent 1)
Organism: Homo sapiens
Source: KEA3, PTMsigDB library
Content: substrates from PTMsigDB

Substrates (29):
- ARHGEF6 (Rac/Cdc42 guanine nucleotide exchange factor 6)
- CBS (cystathionine beta-synthase)
- CCDC80 (coiled-coil domain containing 80)
- FHOD1 (formin homology 2 domain containing 1)
- GATA4 (GATA binding protein 4)
- GTF2I (general transcription factor IIi)
- HRH1 (histamine receptor H1)
- HSPB1 (heat shock protein family B (small) member 1)
- LASP1 (LIM and SH3 protein 1)
- LIPE (lipase E, hormone sensitive type)
- ORAI1 (ORAI calcium release-activated calcium modulator 1)
- PAK1 (p21 (RAC1) activated kinase 1)
- PDE5A (phosphodiesterase 5A)
- PPP1R14A (protein phosphatase 1 regulatory inhibitor subunit 14A)
- PRKAR1A (protein kinase cAMP-dependent type I regulatory subunit alpha)
- PRKG1 (protein kinase cGMP-dependent 1)
- PTS (6-pyruvoyltetrahydropterin synthase)
- RAP1B (RAP1B, member of RAS oncogene family)
- RAP1GAP2 (RAP1 GTPase activating protein 2)
- RGS18 (regulator of G protein signaling 18)
- RGS2 (regulator of G protein signaling 2)
- RHOA (ras homolog family member A)
- SLC6A4 (solute carrier family 6 member 4)
- SRF (serum response factor)
- TBXA2R (thromboxane A2 receptor)
- TRPC3 (transient receptor potential cation channel subfamily C member 3)
- TRPC6 (transient receptor potential cation channel subfamily C member 6)
- TTN (titin)
- VASP (vasodilator stimulated phosphoprotein)
